Enterovirus A VP2 (1B)
Homo sapiens, Enrichr library Virus-Host PPI P-HIPSTer 2020

Set type: human proteins that interact, or are predicted to interact, with a virus or viral protein
Resource: http://phipster.org/

Genes (24):
YWHAG NPM1 STAT1 VCAM1 SRC ELAVL1 SFN YWHAB YWHAH MASP2 APP CD8A STAT3 GRB2 CSMD3 SUSD4 YWHAZ C4BPA SEZ6L FN1 YWHAE YWHAQ B2M CD55
